Organism: Homo sapiens
Source: Rat Genome Database disease ontology annotations
Evidence codes: IAGP association of genotype and phenotype

Genes annotated directly (1):
- SEC61A1 (SEC61 translocon subunit alpha 1): IAGP from ClinVar; IAGP from OMIM

Disease: severe congenital neutropenia 11
An autosomal dominant severe congenital neutropenia characterized by the onset of recurrent infections, mainly bacterial, in early childhood and that has material basis in heterozygous mutation in the SEC61A1 gene on chromosome 3q21.3.
Identifier: DOID:0061350
Synonyms: NEUTROPENIA, SEVERE CONGENITAL, 11, AUTOSOMAL DOMINANT; SCN11; severe congenital neutropenia 11
Parent terms: is a autosomal dominant severe congenital neutropenia
